GO term: leukocyte tethering or rolling
Species: Homo sapiens
Database: Gene Ontology annotations
Description: Transient adhesive interactions between leukocytes and endothelial cells lining blood vessels. Carbohydrates on circulating leukocytes bind selectins on the vessel wall causing the leukocytes to slow down and roll along the inner surface of the vessel wall. During this rolling motion, transitory bonds are formed and broken between selectins and their ligands. Typically the first step in cellular extravasation (the movement of leukocytes out of the circulatory system, towards the site of tissue damage or infection).
Identifier: GO:0050901
Parent terms: is a leukocyte adhesion to vascular endothelial cell; part of cellular extravasation
Aspect: biological process
Evidence codes: IBA biological aspect of ancestor; IDA direct assay; IEA electronic annotation; IEP expression pattern; IMP mutant phenotype; ISS sequence or structural similarity

Genes annotated directly (19):
- ADD2 (adducin 2): involved in, IMP PMID:25425738
- SELE (selectin E): involved in, IMP PMID:18029551; IBA; IEA
- CX3CR1 (C-X3-C motif chemokine receptor 1): involved in, ISS; IEA
- ITGB7 (integrin subunit beta 7): involved in, IMP (part of T cell) PMID:18308860
- LEP (leptin): involved in, IEA
- ITGB1 (integrin subunit beta 1): involved in, IMP (part of T cell) PMID:18308860
- ROCK1 (Rho associated coiled-coil containing protein kinase 1): involved in, IDA PMID:12082081
- GCNT1 (glucosaminyl (N-acetyl) transferase 1): involved in, IMP PMID:23027862
- PODXL2 (podocalyxin like 2): involved in, IDA PMID:18606703; IBA
- VCAM1 (vascular cell adhesion molecule 1): involved in, IDA PMID:18308860; IEP PMID:2688898
- SELPLG (selectin P ligand): involved in, IDA PMID:25425738; IBA
- SPN (sialophorin): involved in, ISS; IEA
- GOLPH3 (golgi phosphoprotein 3): involved in, IMP PMID:23027862
- SELL (selectin L): involved in, IMP PMID:28011641; IBA; IEA
- ITGA4 (integrin subunit alpha 4): involved in, IMP (part of T cell; part of T cell) PMID:18308860
- SELP (selectin P): involved in, IMP PMID:28011641; IBA; IEA
- MADCAM1 (mucosal vascular addressin cell adhesion molecule 1): involved in, IDA PMID:18308860; IBA
- TNF (tumor necrosis factor): involved in, IDA PMID:10820279
- JAM2 (junctional adhesion molecule 2): involved in, IDA PMID:19740376; IEA
